GO term: positive regulation of retinoic acid receptor signaling pathway
Species: Sus scrofa
Database: Gene Ontology annotations
Description: Any process that activates or increases the frequency, rate or extent of retinoic acid receptor signaling pathway activity.
Identifier: GO:0048386
Synonyms: positive regulation of RAR signaling pathway; positive regulation of retinoic acid receptor signalling pathway; up regulation of retinoic acid receptor signaling pathway; up-regulation of retinoic acid receptor signaling pathway; upregulation of retinoic acid receptor signaling pathway
Parent terms: is a regulation of retinoic acid receptor signaling pathway; is a positive regulation of intracellular signal transduction
Regulates: positively regulates retinoic acid receptor signaling pathway
Aspect: biological process
Evidence codes: IEA electronic annotation

Genes annotated directly (2):
- NR2C1 (nuclear receptor subfamily 2 group C member 1): involved in, IEA
- TRIM16 (tripartite motif containing 16): involved in, IEA
